# nucleus of the inferior collicular brachium, rostral part

Organism: Mus musculus
Source: Enrichr library Allen Brain Atlas
Set type: genes expressed above or below the brain average in a brain structure
Resource: http://www.brain-map.org/

Up-regulated or higher (301):
Grp, Abcc8, Ackr5, Acsm5, Actl9, Adam20, Adcy7, Adgrf4, Adra2c, Aebp1, Alox15, Amdhd1, Amn, Anapc16, Ankrd53, Apoa5, Arhgap28, Arhgap30, Arhgap6, Arsi, Atp2c1, Bcas1, Bgn, Bmp2, Bst1,
Btc, Btn2a2, C11ORF84, C11ORF94, C12ORF57, C16ORF70, C16ORF95, C1ORF185, C1ORF52, C2cd4a, C7ORF62, Calcrl, Caprin2, Cpb2, Ca3, Casp4, Ccr8, Cd14, Cd300a, Cd3d, Cdh16, Cdh19, Cel, Cenpi, Ces4a,
Cfb, Cfl2, Chd1, Chrna10, Cip2a, Ckmt2, CLCA4, Clec10a, Cnga1, Cnot6, Col1a1, Col1a2, Col4a6, Colec12, Commd1, Cp, Cpa4, Cpsf4l, Csf2ra, CSHL1, Ctrc, Dcaf6, Dkk1, Dnase1l3, Dok2,
Dpy19l2, Dpy19l4, Dusp18, Edn1, Ednra, Efna2, Eng, Ephx3, Erich1, Fam151b, Fam174a, Fam180a, Fam47c, Fam72a, Fancc, Fbxo24, Fcgrt, Fhit, Fignl1, Foxd1, Fpr2, Fzd2, Gask1b, Gata4, Ggn,
Gjb6, Gldn, Gpr15, Grn, Has1, Hephl1, Higd1c, Hp, Hpgd, Icam2, Ifi35, Ikzf4, Il10, Il13ra2, Il1rl1, Il2ra, Ildr1, Irf7, Itga11, Itgb7, Katna1, Kctd19, Khnyn, KIAA1751, KIF4A,
Kif6, Klhdc8b, Knl1, Krt36, Krt75, Nrl, Lcn2, Lct, Lgals4, Lrig3, Lrp4, Lrrc19, Ltbp4, Ly86, Lyl1, Mad2l1, Mad2l1bp, Magee2, Mcm6, Mdk, Mei4, Mfng, Micall2, Mitd1, Mllt6, Atr,
Mmp27, Mos, Mocs3, Mpped2, Mrc1, Ms4a8a, Mustn1, Myl9, Mylk, Myo3b, Myoc, Myom1, Naa30, Nags, Nat8, Nemp2, Nid1, Nid2, Nod2, Notch3, Nr1h3, Nr1h4, Nr2e3, Nr3c2, Nt5c2,
Nxnl2, Nxt2, Or13a1, Or1m1, OR3A3, Or4d5, Or4q3, Or51a7, Or51d1, OR8H1, Ormdl1, Otud6a, Ovca2, P2rx1, P4hb, Palld, Parp10, Parp12, Pask, Pfn4, Phex, Pias2, Pign, Pkia, Pkib,
Pnma3, Popdc1, Prdm6, Prf1, Prkag3, Pros1, Prpf4, Ptprt, Pygl, Rab33a, Rab33b, Rasl10a, Rbpjl, Reg4, Rhbdl2, Rhoh, Rnase12, Rnase9, Rnf135, Rpe65, Rpl12, Rpp40, Rps27l, Rspo1, Samm50,
Scaf11, Sdr9c7, Sec14l3, Sema3f, Serpinb12, Serpinb13, Spic, Serpinh1, Shmt2, Six1, Slc13a3, Slc14a2, Slc15a1, Slc22a13, Slc22a8, Slc25a45, Slc26a11, Slc27a3, Slc2a9, Slc30a1, Slc30a8, Slc34a3, Slc38a11, Slc6a12, Slc6a13,
Slc6a20b, Slc7a11, Smpdl3b, Snx4, Sparc, Spata21, Spink5, Spint4, Stil, Stk33, Taar2, Tacc3, Tcf12, Tcf7l2, Tchhl1, Tgfb1, Tifa, Tll1, Tlr2, Tmem41a, Tmem64, Tmod4, Tmprss11d, Trim55, Trim8,
Triml1, Tspan8, Txndc2, Ube2l6, Ucp1, UGT1A4, Unc45b, Utp15, Vcam1, Vim, Vtn, Vwf, Wnt3a, Zc3h7b, Zfp580, Zfp583, Zfp691, Zfp711, Zkscan17, ZNF35, ZNF449, ZNF567, ZNF595, ZNF627, Zpld1

Down-regulated or lower (300):
Aarsd1, Acp1, Actbl2, Actl6a, Adam11, Adm, Afg2a, Agap1, Aldh1l2, Alkbh1, Alpk2, Ankrd13d, Ankrd39, Ankrd61, Anks3, Apom, Arid1a, Arl6, Asb5, Atg12, Atg16l1, Atg2a, Atp5if1, Auh, B3gat3,
Birc5, Bltp3b, Bpnt2, Btbd1, Btk, C15ORF57, C1ORF115, C1ORF74, C22ORF23, C2ORF42, Cacng4, Capn3, Caprin1, Casc3, Ccdc180, Ccdc97, Ccndbp1, Cdc37l1, Cdca7, Cdk15, Cep295nl, Cept1, Cetn3, Chaf1b, Chrna2,
Chst10, Cmpk1, Cnot2, Col2a1, Col9a1, Cpne1, Cpne3, Cspp1, Cul4a, Cul5, Cyb561d2, Cyth1, Dach2, Dand5, Dct, Ddx47, Dedd2, Dennd10, Depdc7, Dguok, Dnaaf5, Dnajb4, Dnajb7, Dram1, Dusp9,
Ebf4, Ebi3, Ech1, Edem1, Eef1e1, Efna5, Eid2b, Eif2b4, Elmo1, Elovl6, Elp3, Eme1, Entpd5, Epm2a, Eppk1, Etfdh, Evx1, Exosc2, Exosc4, F10, Fabp3, Fabp5, Fam135a, Fastkd2, Fbxo44,
Fcf1, Ffar2, Fndc5, Fosb, Fpgs, Fsd2, Galnt7, Gatad1, Ghrh, Gimap4, Gkap1, Golga5, Golgb1, Gpr6, Gpr75, Grhl2, Gucy1b1, H13, H2ac15, Hacd1, Hlx, Hmcn1, Hmgxb3, Hoxb13, Hoxb6,
Hoxc6, Hsd17b10, Htt, Idh3a, Idua, Ift27, Inhba, Ipo5, Irf8, Isg15, Itfg2, Kif26a, Kif5c, Krtcap2, Lars2, Dld, Leng1, Leo1, Lgr5, Limk2, Lin28b, Lmod3, LOC728763, Lrrc8d, Lsm10,
Lsm3, Ly6g6c, Mageb16, Mcm4, Me2, Megf8, Mettl14, Mettl9, Mfsd12, Minar1, Mmp13, Mmp7, Mogs, MORC2, Morn1, Mospd2, Mphosph9, Mrpl13, Mrpl37, Mrps18b, Myh10, Nab2, Nagk, Nanp, Nat8b-ps,
Ncapg, Ncoa2, Ndufa7, Nfatc1, Nhej1, Nit2, Nme2, Noxo1, Npb, Nrbp1, Nsun6, Nudt18, Odf2l, Onecut2, Or1d2, Ostm1, Pcyt1b, Pdcd6, Pex6, Pgap3, Pigf, Phb1, Phrf1, Plekhm1, Pnpo,
Ppcdc, Ppp1r2, Prdm4, Prkab1, Prmt3, Prok2, Psmd13, Ptp4a2, Ptprcap, Purg, Rala, Rassf2, Rbbp9, Riox2, Ripk3, Rpl30, Rpp14, Rps6ka6, Rrp12, Scn4a, Septin3, Sgsm3, Sh3yl1, Sirt4, Slc17a2,
Slc25a17, Slc25a31, Slc33a1, Slc35a5, Slc35d2, Slc38a7, Slc7a5, Slfn5, Slx4, Smu1, Snapc2, Snrpd3, Snx10, Snx13, Sowahb, Spcs2, Spef1, Sprr1a, Srr, Srxn1, Ssh2, Stx17, Stx3, Synj2bp, Tada2b,
Tapt1, TAS2R41, Tcf15, Tcp11l1, Thsd1, Tigd2, Tlx2, Tmc4, Tmed3, Tmem117, Tmem185a, Tmem62, TNFRSF10A, Tonsl, Tox4, Traf1, Traf5, Trarg1, Trim39, Trmt1, Ttl, Txndc12, Ube2q2, Ubxn6, Uck1,
Umod, Uso1, Usp47, Usp5, Usp9x, Utp18, Utp25, Veph1, Wdfy4, Wdpcp, Wdr46, Wee2, Wls, Wnt7a, Wwp2, Xcl1, Xirp2, Yars2, Zan, Zfp385b, Zfp592, Zfp628, Zfp661, Zfp879, Zmpste24
